Glutaredoxin
Homo sapiens, Harmonizome dataset InterPro Predicted Protein Domain Annotations

Link: https://www.ebi.ac.uk/interpro/entry/IPR002109
Set type: protein domain
Association: protein-protein domain associations by sequence similarity to domain signatures
Measurement: association by computational motif search

Genes (9):
GRXCR1, GLRX3, GLRX2, TXNRD3, GLRX5, PTGES2, GLRX, TXNRD1, SH3BGRL3
